# high-density lipoprotein particle binding (GO:0008035)

Organism: Rattus norvegicus
Source: miEAA, GO Annotations indirect mature

microRNAs (4):
rno-miR-1-3p, rno-miR-125a-3p, rno-miR-125a-5p, rno-miR-455-5p
